Organism: Mus musculus
Source: Gene Ontology annotations
Aspect: biological process
Evidence codes: ISO sequence orthology

Genes annotated directly (2):
- Robo1 (roundabout guidance receptor 1): involved in, ISO
- Robo2 (roundabout guidance receptor 2): involved in, ISO

GO term: negative regulation of negative chemotaxis
Any process that stops, prevents, or reduces the frequency, rate or extent of the directed movement of a motile cell or organism towards a lower concentration in a concentration gradient of a specific chemical.
Identifier: GO:0050925
Synonyms: down regulation of negative chemotaxis; down-regulation of negative chemotaxis; downregulation of negative chemotaxis
Parent terms: is a negative regulation of chemotaxis; is a regulation of negative chemotaxis
Regulates: negatively regulates negative chemotaxis
